# MP_ABNORMAL_SHORT_TERM_OBJECT_RECOGNITION_MEMORY

Organism: Mus musculus
Source: MSigDB 2026.2.Mm, Mammalian Phenotype Ontology

anomaly in the short-term memory for objects is established during the first few minutes after training

Members (11):
Asns, Atp6v1b2, Brd7, Carf, Dcdc2a, Dtnbp1, Kcnn2, Nat8l, Rimkla, Slc6a8, Tafa2

Exact source: MP:0002800
